# GOBP_ANATOMICAL_STRUCTURE_FORMATION_INVOLVED_IN_MORPHOGENESIS

Organism: Homo sapiens
Source: MSigDB 2026.2.Hs, GO biological process

anatomical structure formation involved in morphogenesis

Members (956):
AAMP, ABCA2, ABCC8, ABL1, ACKR3, ACRBP, ACTA1, ACTC1, ACTG1, ACTL7A, ACTL9, ACTN1, ACTN2, ACVR1, ACVR2B, ACVRL1, ADAM12, ADAM17, ADAM8, ADAMTS1, ADAMTS9, ADGRA2, ADGRB1, ADGRB2, ADGRB3,
ADGRG1, ADGRG6, ADIPOR2, ADM, ADM2, ADPRHL1, ADTRP, AGFG1, AGFG2, AGGF1, AGO1, AGO2, AGTPBP1, AGTR1, AHDC1, AKAP13, AKT1, AKT3, ALOX5, AMELX, AMELY, AMOT, AMOTL1, AMOTL2, AMTN,
ANG, ANGPT1, ANGPT2, ANGPT4, ANGPTL3, ANGPTL4, ANK2, ANKRD1, ANXA1, ANXA2, ANXA3, APELA, APLNR, APOD, APOH, APOLD1, AQP1, ATF2, ATOH8, ATP2B4, ATP5F1B, ATP5IF1, ATP7A, ATP8A2, ATP8B1,
BBS4, BCAM, BCL10, BCL6, BLOC1S6, BMP10, BMP2, BMP4, BMP5, BMP7, BMPER, BMPR1A, BMPR2, BRCA1, BRD3, BTG1, C12orf43, C1GALT1, C3, C3AR1, C5, C5AR1, CALB1, CALCRL, CAMP,
CAPN3, CARD10, CASP3, CASP8, CASP9, CASQ1, CASQ2, CAV3, CBLN1, CCBE1, CCDC136, CCDC38, CCL11, CCL2, CCL24, CCM2, CCN3, CCN6, CCR2, CCR3, CD160, CD34, CD36, CD40, CD9,
CD93, CDC73, CDH11, CDH13, CDH5, CDX1, CDX2, CEACAM1, CELSR1, CEMIP2, CEND1, CEP290, CFAP20, CFAP65, CFLAR, CFTR, CHI3L1, CHN2, CHRD, CHRNA7, CIB1, CITED2, CLDN5, CLEC14A, CLEC1B,
CLIC3, CMA1, CNMD, CNOT1, CNOT2, CNOT3, CNTN1, CNTNAP1, COBL, COL11A1, COL12A1, COL18A1, COL2A1, COL3A1, COL4A1, COL4A2, COL4A3, COL5A1, COL5A2, COL6A1, COL7A1, COL8A1, CRB2, CREB3L1, CRIPTO,
CSF3R, CSRP1, CSRP2, CSRP3, CTNNB1, CTNND1, CTR9, CXCL10, CXCL13, CXCL8, CXCR3, CYBB, CYLC1, CYP1B1, DAB1, DAB2IP, DAG1, DCANP1, DCHS1, DCN, DDAH1, DEAF1, DICER1, DKK1, DLC1,
DLL1, DLL4, DSCAM, DSG2, DSPP, DUSP1, DUSP2, DUSP4, DUSP5, DVL2, E2F2, E2F7, E2F8, ECM1, ECSCR, EDN1, EDN2, EDNRA, EFNA1, EFNA3, EFNB2, EGF, EGLN1, EGR3, EHD4,
EHF, EIF2AK3, EMC10, EMILIN1, EMILIN2, EMP2, ENAM, ENG, ENPEP, EOMES, EPAS1, EPB41L3, EPGN, EPHA1, EPHA2, EPHB1, EPHB2, EPHB3, EPHB4, EPN1, EPN2, ERAP1, ERBB2, ESM1, ESRRB,
ETS1, EYA2, F3, FAIM2, FAM20A, FAM20C, FASLG, FAT3, FBLN5, FBN1, FBN2, FGF1, FGF10, FGF18, FGF2, FGF8, FGFBP1, FGFR2, FHL2, FHOD3, FKBP1A, FLII, FLNC, FLT1, FLT4,
FN1, FOLR1, FOXA2, FOXB1, FOXC1, FOXC2, FOXD1, FOXH1, FOXJ1, FOXJ2, FOXN4, FOXO4, FOXP2, FURIN, FUT1, FUZ, FYN, FZD5, FZD7, GAB1, GADD45A, GARIN1A, GARIN1B, GATA1, GATA2,
GATA3, GATA4, GATA5, GATA6, GDF2, GDF7, GDNF, GHRL, GHSR, GJA1, GJA5, GLI2, GLUL, GNAI2, GNAS, GPC1, GPLD1, GPNMB, GPR15, GREM1, GRHL2, GRHL3, GRID2, GRN, GSC,
GSC-DT, GTF2I, HAND1, HAND2, HDAC1, HDAC2, HDAC5, HDAC7, HDAC9, HES5, HEY1, HEY2, HEYL, HGS, HHEX, HIF1A, HIPK1, HIPK2, HK2, HLA-G, HMGA2, HMGB1, HMOX1, HOPX, HOXA1,
HOXA11, HOXA3, HOXA5, HOXA7, HOXB13, HOXB3, HPSE, HRG, HSPB1, HSPB6, HSPG2, HTN1, HYAL1, ID1, IFT122, IGFBP7, IL10, IL12A, IL12B, IL17F, IL18, IL1A, IL1B, IL6, INHBA,
IRX1, IRX2, IRX3, ISL1, ISM1, ITGA2, ITGA2B, ITGA3, ITGA4, ITGA5, ITGA7, ITGA8, ITGAV, ITGAX, ITGB1, ITGB1BP1, ITGB2, ITGB3, ITGB4, ITGB5, ITGB6, ITGB8, IZUMO3, JAG1, JAK1,
JAM3, JCAD, JMJD6, JMJD8, JUP, KBTBD8, KDM2B, KDM6B, KDR, KIF16B, KIF26B, KLF2, KLF4, KLHL12, KLHL41, KLHL6, KLK3, KLK4, KLK5, KNDC1, KNL1, KRIT1, KRT1, KRT19, KRT8,
LAMA3, LAMB1, LAMB3, LEMD2, LEO1, LEP, LEPR, LFNG, LHX1, LMO4, LMOD1, LMOD2, LMOD3, LOXL2, LRG1, LRP2, LRP6, LRP8, MACROH2A1, MAFB, MAG, MAP2K5, MBOAT7, MBP, MCAM,
MDK, MECP2, MED1, MEF2C, MEGF11, MEIS1, MEIS3, MEIS3P1, MEOX2, MESP1, MESP2, MIA3, MICALL1, MINAR1, MINAR2, MIOS, MIR1-1, MIR101-1, MIR106B, MIR10A, MIR10B, MIR1224, MIR125A, MIR125B1, MIR126,
MIR1298, MIR130A, MIR132, MIR137, MIR138-1, MIR143, MIR145, MIR146A, MIR149, MIR150, MIR15A, MIR15B, MIR16-1, MIR17, MIR181B1, MIR185, MIR18A, MIR1908, MIR193A, MIR196A1, MIR199A1, MIR199B, MIR19A, MIR19B1, MIR200B,
MIR200C, MIR205, MIR206, MIR20A, MIR20B, MIR21, MIR210, MIR212, MIR214, MIR217, MIR22, MIR221, MIR222, MIR2355, MIR23A, MIR24-1, MIR26A1, MIR27A, MIR27B, MIR296, MIR29A, MIR29C, MIR30A, MIR30B, MIR30C1,
MIR30E, MIR31, MIR320A, MIR329-1, MIR342, MIR34A, MIR34B, MIR34C, MIR361, MIR375, MIR377, MIR378A, MIR410, MIR424, MIR451A, MIR483, MIR487B, MIR492, MIR494, MIR495, MIR497, MIR503, MIR505, MIR640, MIR885,
MIR9-1, MIR92A1, MIR939, MIR99B, MIRLET7A1, MIRLET7B, MIRLET7F1, MIRLET7G, MIXL1, MMP14, MMP15, MMP2, MMP20, MMP8, MMP9, MMRN2, MPIG6B, MPL, MSGN1, MTDH, MTHFD1, MTHFD1L, MTHFR, MYBPC1, MYBPC2,
MYBPC3, MYBPH, MYCBPAP, MYDGF, MYH11, MYH3, MYH6, MYH9, MYL2, MYL9, MYLK3, MYOM1, MYOM2, MYOM3, MYOZ1, MYOZ2, MYOZ3, MYPN, NANOG, NAXE, NBEAL2, NCMAP, NDNF, NEB, NEBL,
NEURL2, NEUROG1, NF1, NFE2L2, NGFR, NINJ1, NKD1, NKX3-1, NODAL, NOG, NOLC1, NOS3, NOTCH1, NOTCH2, NOTCH3, NOTCH4, NOX1, NOX5, NPPB, NPPC, NPR1, NPR2, NR4A1, NR5A2, NRAP,
NRARP, NRCAM, NRP1, NRP2, NRXN1, NRXN3, NTF4, NTRK1, NUCLEOLIN, NUS1, OBSCN, OBSL1, ODAPH, OLFM1, OPHN1, OR10J5, OSR1, OTOP1, OTULIN, OTX2, PACSIN2, PAF1, PAFAH1B1, PAK4, PALS1,
PANK2, PARVA, PAX2, PAX8, PDCD10, PDCD6, PDCL2, PDCL3, PDE3B, PDGFA, PDGFRA, PDGFRB, PDPK1, PDPN, PEF1, PF4, PFN4, PGF, PGK1, PGM5, PHACTR4, PHOX2A, PIK3C2A, PIK3CB, PIK3CD,
PIK3CG, PIK3R3, PIK3R6, PIM1, PKM, PKNOX1, PLCG1, PLEC, PLK2, PLLP, PLN, PLXDC1, PLXNA1, PLXNA2, PLXNA3, PLXNB2, PLXND1, PML, PMP22, PODXL, POLR1B, POU5F1, PPARG, PPP1R16B, PPP2R3A,
PRCP, PRICKLE1, PRICKLE2, PRKCA, PRKCB, PRKD1, PRKD2, PRKDC, PRKX, PRL, PROK2, PROM1, PROX1, PROX2, PTCH1, PTF1A, PTGIS, PTGS2, PTK2, PTK2B, PTPN14, PTPN6, PTPRB, PTPRJ, PTPRM,
PXDN, QKI, RALA, RAMP1, RAMP2, RAPGEF3, RASA1, RASIP1, RBM20, RBP4, RBPJ, RC3H1, RDH13, RECK, RELA, RELN, RELT, RFX2, RGCC, RHOA, RHOB, RHOJ, RIPPLY1, RIPPLY2, RLN2,
RNF213, RNH1, ROBO1, ROBO2, ROBO4, ROCK1, ROCK2, RORA, RRAS, RS1, RSPO3, RTF1, RTN4, RUNX1, S100A1, S100A7, S1PR1, SALL1, SARS1, SASH1, SAT1, SCG2, SCRIB, SCX, SDCCAG8,
SDK1, SDK2, SEMA3C, SEMA3E, SEMA4A, SEMA4C, SEMA5A, SEMA6A, SERPINE1, SERPINF1, SETD2, SFRP1, SFRP2, SHC1, SHH, SIRT1, SIRT6, SIX1, SIX2, SIX4, SKI, SLC12A2, SLC12A6, SLC24A4, SLC31A1,
SLC34A1, SLC39A12, SLC44A4, SLC4A2, SLC9A8, SLIT2, SMAD1, SMAD2, SMAD4, SMO, SMOC2, SNAI1, SNAI2, SOCS7, SOX11, SOX17, SOX18, SOX2, SOX30, SOX7, SOX8, SOX9, SP1, SP100, SPACA1,
SPARC, SPEM1, SPEM3, SPHK1, SPINK2, SPINK5, SPPL2C, SPRED1, SPRY1, SPRY2, SPTBN1, SPTBN4, SRF, SRPK2, SRPX2, SSBP3, STAB1, STAB2, STARD13, STAT1, STIL, STIM1, STRA6, SULF1, SYNJ2BP,
SYNPO2L, TAF10, TBX1, TBX18, TBX19, TBX2, TBX20, TBX3, TBX4, TBX5, TBXA2R, TBXT, TCAP, TCF21, TCOF1, TEK, TENM4, TERT, TET1, TFAP2A, TFAP2B, TFAP2C, TGFB1, TGFB2, TGFBI,
TGFBR1, TGFBR2, TGFBR3, TGM2, THBS1, THBS2, THBS4, THY1, TIE1, TIFAB, TIGD5, TJP1, TLR3, TMEM201, TMEM215, TMIGD2, TMOD1, TMOD2, TMOD3, TMOD4, TMPRSS12, TNF, TNFAIP3, TNFRSF12A, TNFSF12,
TNMD, TNN, TNNT1, TNNT2, TNNT3, TOPORS, TPM1, TPM4, TPPP, TRAF6, TRIM15, TSC2, TSPAN12, TSPAN18, TTN, TUBB1, TWIST1, UGT8, VANGL2, VASH1, VASH2, VASP, VEGFA, VEGFB, VEGFC,
VEGFD, VPS13B, VPS33A, VTN, WARS1, WDR1, WDR74, WHRN, WLS, WNK1, WNT1, WNT11, WNT16, WNT3, WNT3A, WNT5A, WNT8A, WT1, XBP1, YJEFN3, YWHAZ, ZC3H12A, ZFPM1, ZG16B, ZIC3,
ZNF219, ZNF304, ZNF354C, ZP3, ZPBP, ZPBP2

Exact source: GO:0048646
